Organism: Homo sapiens
Source: GenCC gene-disease validity submissions

Genes (1):
- NCKAP1L (NCK associated protein 1 like): strong (autosomal recessive, Labcorp Genetics (formerly Invitae)) PMID:19015308 PMID:32647003; moderate (autosomal recessive, ClinGen) PMID:32646852 PMID:32647003

Disease: immunodeficiency 72 with autoinflammation
Identifier: MONDO:0033551
